increased number of pulmonary neuroendocrine bodies
Mus musculus, Mouse Genome Informatics, Mammalian Phenotype annotations of single-gene genotypes

greater number of the corpuscular, organoid structures composed of PNECs, found as distinctive innervated clusters only within intrapulmonary airways, where they appear concentrated at airway branch points; NEBs reach from the basement membrane to the airway lumen and are thought to function as oxygen sensors

Identifier: MP:0010919
Synonyms: increased NEBs; increased pulmonary neuroepithelial body number
Parent terms: is a abnormal pulmonary neuroendocrine body morphology

Genes whose perturbation gives this phenotype (3):
- Fbn1 (fibrillin 1): Fbn1<tm1Rmz>/Fbn1<tm1Rmz> PMID:18339630
- Hes1 (hes family bHLH transcription factor 1): Hes1<tm1Fgu>/Hes1<tm1Fgu> PMID:10952889; Hes1<tm1Fgu>/Hes1<+> PMID:10952889
- Neurod1 (neurogenic differentiation 1): Neurod1<tm1Mjts>/Neurod1<tm1Mjts> PMID:18339630
